Janthinobacterium sp. Marseille: curated Gene Ontology annotations
Source: UniProt-GOA
Evidence codes: ISS sequence or structural similarity

glycerol kinase activity (molecular function, GO:0004370)
- glpK (Glycerol kinase): enables, ISS

glycerol metabolic process (biological process, GO:0006071)
- glpK: involved in, ISS
